Organism: Danio rerio
Source: Alliance of Genome Resources curated wild-type expression
Aspect: zebrafish anatomy

Genes expressed here (65):
- ssx2ipb (synovial sarcoma, X breakpoint 2 interacting protein b): (Larval:Day 5, RNA in situ) PMID:27615194
- itpr1b (inositol 1,4,5-trisphosphate receptor, type 1b): (Larval:Day 5, RNA in situ) PMID:27615194
- ppp1r1b (protein phosphatase 1, regulatory (inhibitor) subunit 1B): (Larval:Day 5, immunohistochemistry) PMID:27540357; (Adult, immunohistochemistry) PMID:27540357; 1 more
- pvalb6 (parvalbumin 6): (Larval:Day 5, RNA in situ) PMID:27615194
- mpz (myelin protein zero): (Adult, immunohistochemistry) PMID:21452240
- ptf1a (pancreas associated transcription factor 1a): (Hatching:Long-pec, RNA in situ) PMID:36650939
- gad1b (glutamate decarboxylase 1b): (Larval:Day 5, RNA in situ) PMID:27615194
- gad2 (glutamate decarboxylase 2): (Adult, immunohistochemistry) PMID:18633686; (Larval:Day 5, RNA in situ) PMID:27615194
- mpped1 (metallophosphoesterase domain containing 1): (Larval:Day 5, RNA in situ) PMID:27615194
- pink1 (PTEN induced kinase 1): (Adult, immunohistochemistry) PMID:20600915
- ebf3a (EBF transcription factor 3a): (Larval:Day 5, RNA in situ) PMID:27615194
- trim66 (tripartite motif containing 66): (Larval:Day 5, RNA in situ) PMID:27615194
- gnaq (G protein subunit alpha q): (Larval:Day 5, RNA in situ) PMID:27615194
- foxp4 (forkhead box P4): (Larval:Day 5, RNA in situ) PMID:27615194
- st6galnac5b (ST6 (alpha-N-acetyl-neuraminyl-2,3-beta-galactosyl-1,3)-N-acetylgalactosaminide alpha-2,6-sialyltransferase 5b): (Larval:Day 5, RNA in situ) PMID:27615194
- ca8 (carbonic anhydrase 8 (inactive)): (Adult, immunohistochemistry) PMID:23087022; (Larval:Day 4, RNA in situ) PMID:30862666; 2 more
- mb (myoglobin): (Adult, RNA in situ) PMID:19218513
- scn8aa (sodium channel, voltage gated, type VIII, alpha subunit a): (Larval:Day 6, RNA in situ) PMID:25565973; (Larval:Day 4, RNA in situ) PMID:25565973; 1 more
- pfkfb3 (6-phosphofructo-2-kinase/fructose-2,6-biphosphatase 3): (Larval:Day 5, RNA in situ) PMID:27615194
- grid2ipa (Grid2 interacting protein a): (Larval:Day 5, RNA in situ) PMID:27615194
- dnajb6b (DnaJ heat shock protein family (Hsp40) member B6b): (Larval:Day 5, RNA in situ) PMID:27615194
- lmo1 (LIM domain only 1): (Larval:Day 5, RNA in situ) PMID:27615194
- camkvl (CaM kinase-like vesicle-associated, like): (Larval:Day 5, RNA in situ) PMID:27615194
- dyrk1ab (dual-specificity tyrosine-(Y)-phosphorylation regulated kinase 1A, b): (Adult, RNA in situ) PMID:34090874
- dgkh (diacylglycerol kinase, eta): (Larval:Day 5, RNA in situ) PMID:27615194
- plxdc1 (plexin domain containing 1): (Larval:Day 5, RNA in situ) PMID:27615194
- znf385c (zinc finger protein 385C): (Larval:Day 5, RNA in situ) PMID:27615194
- skor2 (SKI family transcriptional corepressor 2): (Larval:Day 5, RNA in situ) PMID:27615194
- pbxip1b (pre-B-cell leukemia homeobox interacting protein 1b): (Larval:Day 5, RNA in situ) PMID:27615194
- inab (internexin neuronal intermediate filament protein, alpha b): (Adult, immunohistochemistry) PMID:30387501
- septin5a (septin 5a): (Adult, RNA in situ) PMID:28261064
- nhsl1a (NHS-like 1a): (Larval:Day 5, RNA in situ) PMID:27615194
- fxr1 (FMR1 autosomal homolog 1): (Adult, immunohistochemistry) PMID:15326209
- fmr1 (fragile X messenger ribonucleoprotein 1): (Adult, immunohistochemistry) PMID:19936290
- sncgb (synuclein, gamma b (breast cancer-specific protein 1)): (Adult, RNA in situ) PMID:22128150
- grm1a (glutamate metabotropic receptor 1a): (Larval:Day 5, RNA in situ) PMID:27615194
- st8sia2 (ST8 alpha-N-acetyl-neuraminide alpha-2,8-sialyltransferase 2): (Adult, RNA in situ) PMID:18095350
- st8sia4 (ST8 alpha-N-acetyl-neuraminide alpha-2,8-sialyltransferase 4): (Adult, RNA in situ) PMID:18095350
- adra2a (adrenoceptor alpha 2A): (Adult, immunohistochemistry) PMID:18300261
- pvalb7 (parvalbumin 7): (Larval:Day 5, immunohistochemistry) PMID:23226359; (Larval:Protruding-mouth, RNA in situ) PMID:40745490; 7 more
- si:dkey-35i13.1 (si:dkey-35i13.1): (Larval:Day 5, RNA in situ) PMID:27615194
- roraa (RAR-related orphan receptor A, paralog a): (Larval:Day 4, RNA in situ) PMID:32812127; (Larval:Protruding-mouth, RNA in situ) PMID:17685489; 3 more
- phactr4b (phosphatase and actin regulator 4b): (Larval:Day 5, RNA in situ) PMID:27615194
- inaa (internexin neuronal intermediate filament protein, alpha a): (Adult, immunohistochemistry) PMID:30387501
- kcnc3a (potassium voltage-gated channel subfamily C member 3a): (Larval:Day 5, RNA in situ) PMID:25565973; (Larval:Day 4, RNA in situ) PMID:25565973; 2 more
- aldoca (aldolase, fructose-bisphosphate C, a): (Larval:Day 4, RNA in situ) PMID:25565973; (Larval:Day 6, RNA in situ) PMID:25565973; 2 more
- septin5b (septin 5b): (Adult, RNA in situ) PMID:28261064
- casq2 (calsequestrin 2): (Larval:Day 5, RNA in situ) PMID:27615194; (Adult, RNA in situ) PMID:32372920; 1 more
- dyrk1aa (dual-specificity tyrosine-(Y)-phosphorylation regulated kinase 1A, a): (Adult, RNA in situ) PMID:34090874
- gdnfa: (Adult, immunohistochemistry) PMID:18072082
- rgs3a (regulator of G protein signaling 3a): (Larval:Day 5, RNA in situ) PMID:27615194
- ncam1a: (Adult, RNA in situ) PMID:18095350
- sema7a (semaphorin 7A (JohnMiltonHagen blood group)): (Larval:Day 5, RNA in situ) PMID:27615194
- kcnj3a (potassium inwardly rectifying channel subfamily J member 3a): (Larval:Day 5, RNA in situ) PMID:27615194
- lingo4b (leucine rich repeat and Ig domain containing 4b): (Larval:Day 5, RNA in situ) PMID:27615194
- septin8b (septin 8b): (Adult, RNA in situ) PMID:28414113
- septin8a (septin 8a): (Adult, RNA in situ) PMID:28414113
- septin3 (septin 3): (Adult, RNA in situ) PMID:28261064
- rorb (RAR-related orphan receptor B): (Larval:Day 5, RNA in situ) PMID:27615194
- atp2a3 (ATPase sarcoplasmic/endoplasmic reticulum Ca2+ transporting 3): (Larval:Day 5, RNA in situ) PMID:27615194
- dazap1 (DAZ associated protein 1): (Larval:Day 5, RNA in situ) PMID:27615194
- camk2d1 (calcium/calmodulin dependent protein kinase II delta 1): (Larval:Day 5, RNA in situ) PMID:27615194
- grid2 (glutamate ionotropic receptor delta type subunit 2): (Adult, RNA in situ) PMID:17685489
- foxp1b (forkhead box P1b): (Larval:Day 5, RNA in situ) PMID:27615194
- skor1b (SKI family transcriptional corepressor 1b): (Larval:Day 5, RNA in situ) PMID:27615194

Structure: Purkinje cell
The output neuron of the cerebellar cortex.
Identifier: ZFA:0009071
Synonyms: Purkinje cells
Parent terms: is a CNS neuron (sensu Vertebrata); is a efferent neuron; part of Purkinje cell layer corpus cerebelli; part of Purkinje cell layer valvula cerebelli
